Organism: Mus musculus
Source: miEAA, miRTarBase mature

microRNAs (7):
- mmu-miR-1192
- mmu-miR-466d-5p
- mmu-miR-466i-5p
- mmu-miR-466k
- mmu-miR-466l-5p
- mmu-miR-495-3p
- mmu-miR-706

microRNA set: Gna13
